Organism: Homo sapiens
Source: Harmonizome
curated annotations of genes with biological processes

regulation of phosphorylation of rna polymerase ii c-terminal domain serine 2 residues: CCNK
  Any process that modulates the frequency, rate or extent of phosphorylation of RNA polymerase II C-terminal domain serine 2 residues. (Gene Ontology, GO_2001163)
regulation of glucocorticoid mediated signaling pathway: AKAP13, CREBRF, NR3C1
  Any process that modulates the frequency, rate or extent of glucocorticoid mediated signaling pathway. (Gene Ontology, GO_1900169)
positive regulation of chemokine (c-c motif) ligand 5 production: ADCYAP1, DDX3X, MAVS
  Any process that activates or increases the frequency, rate, or extent of production of chemokine (C-C motif) ligand 5. (Gene Ontology, GO_0071651)
membrane disruption in other organism: RNASE7
  The disruption of the membranes of another organism, leading to damage to its cells and possibly death of that organism. (Gene Ontology, GO_0051673)
negative regulation of planar cell polarity pathway involved in heart morphogenesis: LRP6
  Any process that stops, prevents, or reduces the frequency, rate or extent of planar cell polarity pathway involved in heart morphogenesis. (Gene Ontology, GO_2000160)
planar cell polarity pathway involved in pericardium morphogenesis: WNT5A
  The series of molecular signals initiated by binding of a Wnt protein to a receptor on the surface of the target cell where activated receptors signal via downstream effectors including C-Jun N-terminal kinase (JNK) to modulate cytoskeletal elements and control cell polarity that contributes to the shaping of the pericardium. (Gene Ontology, GO_0061354)
homologous chromosome movement towards spindle pole involved in homologous chromosome segregation: FMN2
  The directed movement of homologous chromosomes from the center of the spindle towards the spindle poles, mediated by the shortening of microtubules attached to the chromosomes, that contributes to meiosis I. (Gene Ontology, GO_0051758)
positive regulation of forebrain neuron differentiation: PROX1
  Any process that activates or increases the frequency, rate or extent of forebrain neuron differentiation. (Gene Ontology, GO_2000979)
negative regulation of long term synaptic depression: ADORA1
  Any process that stops, prevents or reduces the frequency, rate or extent of long term synaptic depression. (Gene Ontology, GO_1900453)
cell surface bile acid receptor signaling pathway: GPBAR1
  A series of molecular signals initiated by binding of a bile acid to a receptor on the surface of a cell, and ending with regulation of a downstream cellular process, e.g. transcription. (Gene Ontology, GO_0038184)
positive regulation of skeletal muscle cell proliferation: SHH
  Any process that activates or increases the frequency, rate or extent of skeletal muscle cell proliferation. (Gene Ontology, GO_0014858)
positive regulation of cellular amino acid biosynthetic process: PARK7
  Any process that activates or increases the frequency, rate or extent of cellular amino acid biosynthetic process. (Gene Ontology, GO_2000284)
positive regulation of endothelial cell chemotaxis to fibroblast growth factor: FGF16, FGF18, FGF2
  Any process that activates or increases the frequency, rate or extent of endothelial cell chemotaxis to fibroblast growth factor. (Gene Ontology, GO_2000546)
vasodilation by angiotensin involved in regulation of systemic arterial blood pressure: AGTR2
  The process that increases the size of a blood vessel via the renin-angiotensin system. (Gene Ontology, GO_0002033)
regulation of fibroblast growth factor production: CCM2L, HEG1, PTGS2, RGCC, WNT11
  Any process that modulates the rate, frequency or extent of the appearance of a fibroblast growth factor due to biosynthesis or secretion following a cellular stimulus, resulting in an increase in its intracellular or extracellular levels. (Gene Ontology, GO_0090270)
negative regulation of ureter smooth muscle cell differentiation: SHH
  Any process that stops, prevents, or reduces the frequency, rate or extent of ureter smooth muscle cell differentiation. (Gene Ontology, GO_2000062)
regulation of notch signaling pathway involved in somitogenesis: NRARP
  Any process that modulates the frequency, rate or extent of Notch signaling pathway involved in somitogenesis. (Gene Ontology, GO_1902366)
cardiac muscle tissue growth involved in heart morphogenesis: S1PR1
  The developmental growth of cardiac muscle tissue that contributes to the shaping of the heart. (Gene Ontology, GO_0003245)
positive regulation of cerebellar granule cell precursor proliferation: EGF, GPR37L1, IGF1
  The process that activates or increases the rate or extent of granule cell precursor proliferation. (Gene Ontology, GO_0021940)
negative regulation of mesenchymal cell apoptotic process involved in nephron morphogenesis: BMP7, HNF1B, PAX2, PAX8
  Any process that reduces the occurrence or rate of mesenchymal stem cell death by apoptotic process that contributes to the shaping of the nephron. (Gene Ontology, GO_0072040)
positive regulation of skeletal muscle fiber differentiation: CYP26B1, TBX1
  Any process that activates or increases the frequency, rate or extent of skeletal muscle fiber differentiation. (Gene Ontology, GO_1902811)
positive regulation of serine-type peptidase activity: CR1
  Any process that activates or increases the frequency, rate or extent of serine-type peptidase activity. (Gene Ontology, GO_1902573)
positive regulation of dopamine receptor signaling pathway: CAV2, DRD3, LRRK2
  Any process that activates or increases the frequency, rate or extent of the dopamine receptor protein signaling pathway. A dopamine receptor signaling pathway is the series of molecular signals generated as a consequence of a dopamine receptor binding to one of its physiological ligands. (Gene Ontology, GO_0060161)
coronal suture morphogenesis: FGFR2
  The process in which the coronal suture is generated and organized. (Gene Ontology, GO_0060365)
negative regulation of canonical wnt signaling pathway involved in neural plate anterior/posterior pattern formation: TBX18
  Any process that decreases the rate, frequency, or extent of the Wnt signaling pathway through beta-catenin in the anterior end of the neural plate. This regulation sets up a Wnt signaling gradient along the anterior/posterior axis. (Gene Ontology, GO_0060829)
positive regulation of t-helper 17 cell lineage commitment: IL12B, IL12RB1, IL23A, IL23R
  Any process that activates or increases the frequency, rate or extent of T-helper 17 cell lineage commitment. (Gene Ontology, GO_2000330)
positive regulation of lung ciliated cell differentiation: FOXJ1
  Any process that activates or increases the frequency, rate or extent of lung ciliated cell differentiation. (Gene Ontology, GO_1901248)
regulation of double-strand break repair via nonhomologous end joining: DEK, HMGA2, SETMAR, NSD2
  Any process that modulates the frequency, rate or extent of double-strand break repair via nonhomologous end joining. (Gene Ontology, GO_2001032)
negative regulation of dense core granule biogenesis: REST
  Any process that stops, prevents or reduces the frequency, rate or extent of dense core granule biogenesis. (Gene Ontology, GO_2000706)
positive regulation of response to reactive oxygen species: HDAC6, PARK7, SNCA
  Any process that activates or increases the frequency, rate or extent of response to reactive oxygen species. (Gene Ontology, GO_1901033)

Collection: GO Biological Process Annotations
